Organism: Aspergillus nidulans FGSC A4
Source: Gene Ontology annotations
Aspect: biological process
Evidence codes: IMP mutant phenotype

Genes annotated directly (1):
- nudA (dynein heavy chain): acts upstream of or within, IMP PMID:10821171

GO term: metula development
The process whose specific outcome is the progression of metulae over time, from its formation to the mature structure. Metulae are elongated mononucleate cells that bud from the surface of the conidiophore tip.
Identifier: GO:0070789
Synonyms: development of primary sterigmata
Parent terms: is a developmental process involved in reproduction; is a cell development; part of conidiophore development
